Gene set: decreased igg3 level
Species: Mus musculus (genes given as human orthologs)
Database: Harmonizome dataset MPO Gene-Phenotype Associations
Description: less than normal immunoglobulin class G3 level (Mammalian Phenotype Ontology, MP_0008498)
Link: http://www.informatics.jax.org/searches/Phat.cgi?id=MP:0008498
Set type: phenotype
Association: gene-phenotype associations from phenotyping studies of knockout mice
Measurement: association by various assays depending on phenotype

Genes (72):
RNF168, BTK, AICDA, TNFRSF13C, BACH2, MARK2, IGLL1, IL21R, MYD88, PIK3AP1, CCR7, RIF1, TNF, FCER1G, CD79A, NFKB1, HOXC4, MAP4K3, PITX3, CARD11, FLI1, MYBL1, TNFRSF9, BST1, IFNGR1,
PTGS2, PRKCB, ITFG2, NHEJ1, CD40, CYLD, PIK3CD, IL5RA, NEDD4, CD180, CCR6, IKZF1, IKZF3, IFNG, GIMAP1-GIMAP5, NFKBID, DLL1, DAPP1, VAV2, MYO6, HRH1, CD40LG, SH2D3C, VAV1, UNG,
SH2D1A, LIG4, BLNK, ATM, NFKB2, CD83, LY86, REL, SH3BP2, CD22, TIRAP, IL2RG, IGHM, CD19, SPPL2A, CR2, MSH2, RNF8, POU2AF1, STAT6, NFATC1, LTA
